Gene list: hsa-miR-6723-5p
Species: Homo sapiens
Database: Enrichr library miRTarBase 2017
Set type: experimentally supported targets of a microRNA
Resource: http://mirtarbase.mbc.nctu.edu.tw/

Genes (16):
ACBD5 ADAMTS15 ATXN3 B3GALT5 CCDC90B COL5A3 EID1 FBXO25 KLHL23 PER2 PSG3 PSG9 RALGAPB TMEM50A UBN2 ZNF609
